# Manganese Poisoning

Organism: Homo sapiens
Source: Comparative Toxicogenomics Database

Marker or mechanism genes (14):
- SLC39A14 (solute carrier family 39 member 14): PMID 28860195
- SLC31A1 (solute carrier family 31 member 1): PMID 22465424
- BNIP3 (BCL2 interacting protein 3): PMID 19442826
- ATP13A2 (ATPase cation transporting 13A2): PMID 22285144
- IFNG (interferon gamma): PMID 18041089
- IL1B (interleukin 1 beta): PMID 18041089
- NOS2 (nitric oxide synthase 2): PMID 15010209, 22174044
- TNF (tumor necrosis factor): PMID 18041089
- SNCA (synuclein alpha): PMID 23934647
- SLC30A10 (solute carrier family 30 member 10): PMID 28860195, 29429640
- BLI-3: PMID 20865164
- DAT-1: PMID 20865164
- CYP2D6 (cytochrome P450 family 2 subfamily D member 6 (gene/pseudogene)): PMID 12171760
- SLC39A8 (solute carrier family 39 member 8): PMID 29429640

Therapeutic target genes (3):
- HTT (huntingtin): PMID 19845833
- SKN-1: PMID 20865164
- PRKN (parkin RBR E3 ubiquitin protein ligase): PMID 20089134

Identifier: MESH:D020149
